Organism: Homo sapiens
Source: MSigDB 2026.2.Hs, GO biological process

Members (132):
ACTN4, ADGRG3, ADIPOR1, ADISSP, AGER, AGO1, AGO3, AKIP1, AMFR, APP, BCL10, BCL3, BIRC2, BIRC3, BMP7, BTRC, C1QTNF3, C1QTNF4, CARD10, CARD14, CCL19, CCN3, CD27, CD86, CHUK,
COPS8, CPNE1, CYLD, DAB2IP, DDX3X, EDA, EDN1, EIF2AK2, FOXJ1, HAVCR2, HDAC7, HMGB1, IFI35, IL12B, IL18, IL18R1, IL1B, IL23A, LAPTM5, LGALS9, LRRC19, LTA, LTB, LTBR, MAP3K14,
MAP3K7, MIR132, MIR149, MIR15B, MIR182, MIR204, MIR21, MIR223, MIR27A, MIR27B, MIR29B1, MIR508, MIR766, MIR9-1, MKRN2, NDUFC2, NFKB1, NFKB2, NFKBIA, NLRC3, NLRP12, NLRP2, NLRP3, NMI, NOD1,
NOD2, NOL3, NR3C2, PDCD4, PHB1, PHB2, PPM1A, PPM1B, PTPN22, PYCARD, PYDC2, RASSF2, RBCK1, REL, RELA, RELB, RHOA, RIPK1, RPS3, SASH1, SHARPIN, SPHK1, SPI1, TAB1, TAB2,
TAB3, TCIM, TLR3, TLR6, TNF, TNFRSF10A, TNFRSF10B, TNFRSF11A, TNFRSF1A, TNFRSF1B, TNFSF11, TNFSF14, TNFSF15, TRAF1, TRAF2, TRAF6, TREM2, TRIM15, TRIM21, TRIM26, TRIM40, TRIM44, TRIM55, TRIM56, TRIM60,
TRIP6, UACA, UXT, VCP, ZC3H12A, ZFP91, ZNF268

Set: GOBP_NON_CANONICAL_NF_KAPPAB_SIGNAL_TRANSDUCTION
non-canonical NF-kappaB signal transduction
Exact source: GO:0038061
